LCK (Homo sapiens): relations recorded in MSigDB transcription factor motif sets

LCK has its expression controlled by ELK1; ETS1; ETS2; ETV4; MAZ; MTF1; PAX4; REPIN1; RUNX1; STAT5A; STAT6; TFAP4; TFDP1; UBP1.